telomere organization
Schizosaccharomyces pombe, Gene Ontology annotations

A process that is carried out at the cellular level which results in the assembly, arrangement of constituent parts, or disassembly of telomeres, terminal regions of a linear chromosome that include the telomeric DNA repeats and associated proteins.

Identifier: GO:0032200
Synonyms: chromosome organization, telomeric; organization of chromosome, telomeric region; telomere organisation
Parent terms: is a chromosome organization
Child terms with annotated genes: telomere maintenance (43); telomere-telomerase complex assembly (3)
Aspect: biological process
Evidence codes: IMP mutant phenotype

Genes annotated directly (2):
- bqt4 (integral nuclear inner membrane protein Bqt4): involved in, IMP PMID:19948484
- poz1 (protein Poz1): involved in, IMP PMID:27253066

Further genes annotated to more specific terms (41):
rad51 rad50 ssb2 nbs1 gnr1 rad9 pof8 bmc1 mre11 tlh1 hus1 pof3 rad52 stn1 rad3 elg1 pku80 trt1 tlh2 tel1 taz1 exo1 est1 rad17 ssb1
rif1 dna2 ccq1 pfh1 pot1 rti1 tpz1 rad26 pku70 gar1 ten1 rap1 rad1 pmt3 tbf1 ssb3
